increased urine sodium level
Mus musculus, Mouse Genome Informatics, Mammalian Phenotype annotations of single-gene genotypes

higher than normal amount of sodium in the urine

Identifier: MP:0006316
Synonyms: increased sodium excretion; natriuresis
Parent terms: is a abnormal urine sodium level

Genes whose perturbation gives this phenotype (26):
- Slc2a9 (solute carrier family 2 (facilitated glucose transporter), member 9): Slc2a9<tm1.2Thor>/Slc2a9<tm1.2Thor> PMID:19706426; Slc2a9<tm1.2Thor>/Slc2a9<+> PMID:19706426
- Cldn7 (claudin 7): Cldn7<tm1Yche>/Cldn7<tm1Yche> PMID:19759267
- Slc12a1 (solute carrier family 12, member 1): Slc12a1<urehr3>/Slc12a1<urehr3> PMID:20219826
- Wnk4 (WNK lysine deficient protein kinase 4): Wnk4<tm2.1Suc>/Wnk4<tm2.1Suc> PMID:19633012; Wnk4<tm1Pfi>/Wnk4<tm1Pfi> PMID:22550170; Wnk4<em1Cjc>/Wnk4<em1Cjc> PMID:30765526
- Cldn2 (claudin 2): Cldn2<tm1Muto>/Cldn2<tm1Muto> PMID:20385797; Cldn2<tm1Lex>/Y PMID:27214555
- Mmut (methylmalonyl-Coenzyme A mutase): Mmut<tm1Pai>/Mmut<tm1.1Mrb> PMID:27519416
- Tfcp2l1 (transcription factor CP2-like 1): Tfcp2l1<Gt(pLSABetageo)1Sjt>/Tfcp2l1<Gt(pLSABetageo)1Sjt> PMID:17079272
- Sgk1 (serum/glucocorticoid regulated kinase 1): Sgk1<tm1.2Palm>/Sgk1<tm1.2Palm> PMID:18385268
- Scnn1g (sodium channel, nonvoltage-gated 1 gamma): Scnn1g<tm1Bhk>/Scnn1g<tm1Bhk> PMID:9788978
- Stk39 (serine/threonine kinase 39): Stk39<tm1.1Arte>/Stk39<tm1.1Arte> PMID:20091762; Stk39<tm2.1Arte>/Stk39<tm2.1Arte> PMID:25994507
- Slc5a2 (solute carrier family 5 (sodium/glucose cotransporter), member 2): Slc5a2<tm1Lex>/Slc5a2<tm1Lex> PMID:23149623
- Kcnk5 (potassium channel, subfamily K, member 5): Kcnk5<Gt(pGT1.8TM)1Gray>/Kcnk5<Gt(pGT1.8TM)1Gray> PMID:15141089
- Stub1 (STIP1 homology and U-Box containing protein 1): Stub1<tm1Cpat>/Stub1<tm1Cpat> PMID:29242247; Stub1<em1Schiz>/Stub1<em1Schiz> PMID:29242247
- Vdr (vitamin D (1,25-dihydroxyvitamin D3) receptor): Vdr<tm1Mbd>/Vdr<tm1Mbd> PMID:12122115
- F2r (coagulation factor II thrombin receptor): F2r<tm1Ajc>/F2r<tm1Ajc> PMID:25460576
- Slc4a4 (solute carrier family 4 (anion exchanger), member 4): Slc4a4<tm1.1Slin>/Slc4a4<tm1.1Slin> PMID:21228764
- Cybb (cytochrome b-245, beta polypeptide): Cybb<tm1Din>/Y PMID:14718366
- Slc4a11 (solute carrier family 4, sodium bicarbonate transporter-like, member 11): Slc4a11<tm1Boet>/Slc4a11<tm1Boet> PMID:20185830
- Lin7c (lin-7 homolog C, crumbs cell polarity complex component): Lin7c<tm1Dsb>/Lin7c<tm1Dsb> PMID:17923534
- Abcg2 (ATP binding cassette subfamily G member 2 (Junior blood group)): Abcg2<em1Omw>/Abcg2<em1Omw> PMID:32488095
- Mpv17 (MpV17 mitochondrial inner membrane protein): Mpv17/Mpv17 PMID:10673153
- Nr3c2 (nuclear receptor subfamily 3, group C, member 2): Nr3c2<tm1Gsc>/Nr3c2<tm1Gsc> PMID:9689096; Nr3c2<tm1Gsc>/Nr3c2<+> PMID:9689096
- Clcnkb (chloride channel, voltage-sensitive Kb): Clcnkb<em1Haca>/Clcnkb<em1Haca> PMID:27421685
- Umod (uromodulin): Umod<tm1Kuma>/Umod<tm1Kuma> PMID:24324041; Umod<urehr4>/Umod<urehr4> PMID:19692485; Umod<tm1Xrw>/Umod<tm1Xrw> PMID:17898038; 1 more
- Kcnj10 (potassium inwardly-rectifying channel, subfamily J, member 10): Kcnj10<tm1Lst>/Kcnj10<tm1Lst> PMID:19420365
- Drd2 (dopamine receptor D2): Drd2<tm1Low>/Drd2<tm1Low> PMID:11566895
